Organism: Homo sapiens
Source: miEAA, miRTarBase mature

microRNAs (1):
- hsa-miR-335-5p

microRNA set: REN
